WholeBlood
Homo sapiens, Enrichr library Human Gene Atlas

Set type: genes expressed above or below average in a tissue or tissue sample
Resource: http://biogps.org/downloads/

Genes (514):
ABHD2, ABHD5, ABI1, ABTB1, ACAP2, ACOX1, ACSL1, ACTR3, ADAM17, ADAM8, ADGRE2, ADGRE3, ADGRG3, AGO4, AIF1, ALOX12, ALOX5, ALPL, APAF1, APBB1IP, APOBEC3A, APOBR, AQP9, ARAP1, ARAP3,
AREL1, ARFIP1, ARHGAP25, ARHGAP26, ARHGDIB, ARHGEF40, ARID4A, ARPC2, ARPC3, ARPC5, ARRB2, ASXL2, BACH1, BAZ1A, BCL10, BCL2A1, BCL3, BCL6, BICD2, BICRAL, BID, BMX, BTNL8, C1orf210, C5AR1,
CAB39, CACNG4, CAP1, CAPZA1, CAPZA2, CASP4, CCL5, CCNG2, CCPG1, CCR1, CCR3, CD302, CD46, CD53, CD55, CDC42EP3, CDC42SE1, CDC73, CDK13, CDS2, CEACAM3, CEP19, CEP63, CFLAR, CFP,
CHI3L1, CHST15, CHST7, CIRSR, CKLF, CLEC1B, CLEC2B, CLEC4A, CLEC7A, CNOT8, CNTN3, COP1, COQ10B, COTL1, CPD, CR1, CREB5, CREBBP, CRIPT, CRLF3, CRNKL1, CSF2RA, CSF2RB, CSF3R, CSGALNACT2,
CTBS, CTDSP1, CTSS, CXCR1, CXCR2, CYB5R4, CYBB, CYBC1, CYP4F3, CYRIA, CYRIB, CYTH4, CYTIP, DAZAP2, DEDD2, DHRS13, DKFZP313P036, DKFZP547J222, DNAJC3, DOK1, DPEP2, DPYD, DUSP11, DYNC1LI1, DYSF,
EFHD2, EGLN1, EHBP1L1, ELF2, ELF4, EVI2A, EVI2B, FADD, FAM53C, FAM89B, FAM8A1, FAS, FBXL5, FCGR2A, FCGR2C, FCGR3B, FERMT3, FFAR2, FGD3, FKBP15, FLI1, FLJ20886, FLOT2, FOLR3, FPR1,
FPR2, FRAT1, FRAT2, FYB1, G6PD, GATAD2A, GBP1, GBP2, GCA, GIMAP4, GK, GLRX, GLT1D1, GLYR1, GMCL1, GMIP, GMPR2, GNAI3, GNB2, GNG10, GP9, GPAT3, GPSM3, GRK6, H2AC6,
H2BC26, H2BC4, H3C10, H3C8, HAUS4, HBP1, HCAR3, HCK, HCP5, HLA-C, HLA-E, HLA-G, HLA-J, HPSE, HSD17B11, HSPA6, HTATIP2, ICAM3, IDS, IFIT1, IFIT2, IFIT5, IFITM2, IFNGR1, IFNGR2,
IFRD1, IGF2R, IGSF6, IL10RB, IL13RA1, IL1R2, IL6R, IMPDH1, IQGAP1, IRF1, IRF2, IRF9, ITGAX, ITGB3, JAML, JMJD1C, KBTBD2, KCNJ15, KCNJ2, KCTD7, KDM4B, KDM6B, KIAA0040, KPNB1, LACTB,
LAMP2, LAMTOR3, LCP1, LILRA2, LILRA5, LILRB2, LIMD2, LIMK2, LITAF, LOC127099, LPAR2, LPGAT1, LRP10, LRRFIP1, LSP1, LST1, LY75, LY96, LYN, LYST, MAP2K4, MAP3K11, MAP3K2, MAP3K7CL, MAPK14,
MARCHF7, MAX, MBOAT7, MBP, MCTP2, MEGF9, MGAM, MGC13005, MINDY1, MLH3, MMP25, MNDA, MOB1A, MORC3, MOSPD2, MPPE1, MRTFA, MSRB1, MX2, MXD1, MYO1F, N4BP1, NADK, NAMPT, NBN,
NCF2, NCF4, NCOA1, NCOA2, NCOA4, NDEL1, NFIL3, NIBAN1, NINJ1, NIPBL, NLRP14, NMI, NOD2, NOTCH1, NOTCH2, NPL, NR3C1, NRBF2, NSMAF, NUMB, NUP50, OASL, OAZ2, OGFRL1, OSBPL11,
OSBPL2, OSBPL8, OSER1, OSTF1, P2RY13, PAK1, PAK2, PAK3, PARP9, PBX2, PBXIP1, PCTP, PDK3, PECAM1, PELI1, PF4, PF4V1, PGS1, PHC2, PICALM, PIK3R1, PILRA, PISD, PITPNA, PITPNC1,
PKN2, PLAUR, PLEKHG3, PLEKHM1, PLEKHO2, PLXNC1, PNRC1, PPBP, PPP1R12A, PPP1R18, PPP1R3D, PPP2R5A, PPP3R1, PPP4R1, PRDM2, PRMT2IP, PROK2, PRR13, PSENEN, PSMB9, PTAFR, PTEN, PXN, PYGL, QPCT,
R3HDM4, RAB11FIP1, RAB27A, RAB5C, RAF1, RALB, RALBP1, RAP1A, RARA, RASGRP4, RBM23, RBM7, RBPJ, RCOR1, RESF1, REST, RETREG2, RGR, RGS18, RGS2, RHOG, RIPOR2, RIT1, RNASEL, RNF111,
RNF13, RNF146, RNF149, RNF19B, RNPEPL1, ROCK1, RP2, RPS6KA5, RTF2, RUFY1, RYBP, S100A11, S100A4, S100A8, S100A9, S1PR4, SBNO2, SDCBP, SDF2, SEC14L1, SECTM1, SELL, SELP, SELPLG, SEMA4A,
SETD1B, SH3BGRL3, SH3BP2, SHOC2, SIRPA, SIRPB1, SKAP2, SLA, SLC11A1, SLC16A3, SLC19A1, SLC25A44, SLC31A2, SLC38A2, SLC6A6, SMAP2, SMCHD1, SNAP23, SNX10, SNX11, SOD2, SORL1, SOS2, SP3, SPI1,
SRGN, ST20, ST3GAL6, ST8SIA4, STAT5B, STAT6, STEAP4, STK17B, STK38, STK40, STX3, STX6, STXBP2, STXBP5, SULT1B1, SUPT4H1, SUSD6, SYF2, TAB2, TAF3, TAGAP, TAGLN2, TANK, TCEANC2, TDP2,
TECPR2, TFE3, TGFB1, THEMIS2, THOC5, TIGD3, TLE3, TLN1, TLR1, TLR8, TM6SF1, TMCC1, TMEM127, TMEM140, TMEM185B, TMEM50A, TNFAIP6, TNFRSF10C, TNFRSF1A, TNFSF10, TOPORS, TOR1AIP1, TP53INP1, TPD52L2, TRANK1,
TREM1, TRIM11, TRIM21, TRIM38, TSEN34, TUBB1, TUT7, TXNDC2, TXNIP, TYROBP, UBE2B, UBE2D1, UBE2D3, UBE2L6, UBR2, UBXN2B, USP10, USP4, VASP, VAV1, VNN2, VPS4B, VSIR, WDFY3, WHAMM,
WIPF2, XPO6, YIPF1, YPEL3, ZBTB40, ZDHHC18, ZFAND3, ZNF200, ZNF217, ZNF267, ZNF350, ZNF467, ZNF641, ZYX
